microRNA set: NIPAL3
Species: Homo sapiens
Database: miEAA, miRTarBase mature

microRNAs (25):
- hsa-miR-129-5p
- hsa-miR-1303
- hsa-miR-1343-5p
- hsa-miR-3150a-3p
- hsa-miR-3175
- hsa-miR-3675-5p
- hsa-miR-496
- hsa-miR-552-5p
- hsa-miR-6134
- hsa-miR-6763-5p
- hsa-miR-6807-5p
- hsa-miR-6825-5p
- hsa-miR-6843-3p
- hsa-miR-6848-3p
- hsa-miR-6880-5p
- hsa-miR-6890-5p
- hsa-miR-6894-5p
- hsa-miR-7-5p
- hsa-miR-7154-3p
- hsa-miR-765
- hsa-miR-766-5p
- hsa-miR-7847-3p
- hsa-miR-7854-3p
- hsa-miR-8055
- hsa-miR-939-5p
